Pathway: Notch
Organism: Homo sapiens
Source: Institute of Bioinformatics, Enrichment Map gene sets

Genes (56):
- HES1 (hes family bHLH transcription factor 1)
- SKP1 (S-phase kinase associated protein 1)
- MAPK1 (mitogen-activated protein kinase 1)
- NCOR1 (nuclear receptor corepressor 1)
- PSEN1 (presenilin 1)
- PSEN2 (presenilin 2)
- ITCH (itchy E3 ubiquitin protein ligase)
- DLL4 (delta like canonical Notch ligand 4)
- PSENEN (presenilin enhancer, gamma-secretase subunit)
- RBPJ (recombination signal binding protein for immunoglobulin kappa J region)
- SIN3A (SIN3 transcription regulator family member A)
- CIRSR (corepressor of RBPJ and splicing regulator)
- YY1 (YY1 transcription factor)
- SMAD1 (SMAD family member 1)
- KAT2B (lysine acetyltransferase 2B)
- LFNG (LFNG O-fucosylpeptide 3-beta-N-acetylglucosaminyltransferase)
- SMAD4 (SMAD family member 4)
- NOTCH1 (notch receptor 1)
- MAML2 (mastermind like transcriptional coactivator 2)
- APH1B (aph-1B gamma-secretase subunit)
- NOTCH3 (notch receptor 3)
- MAGEA1 (MAGE family member A1)
- APP (amyloid beta precursor protein)
- NFKB1 (nuclear factor kappa B subunit 1)
- FBXW7 (F-box and WD repeat domain containing 7)
- HIVEP3 (HIVEP zinc finger 3)
- CCN3 (cellular communication network factor 3)
- MFNG (MFNG O-fucosylpeptide 3-beta-N-acetylglucosaminyltransferase)
- RELA (RELA proto-oncogene, NF-kB subunit)
- NOTCH2 (notch receptor 2)
- GSK3B (glycogen synthase kinase 3 beta)
- MAPK3 (mitogen-activated protein kinase 3)
- POFUT1 (protein O-fucosyltransferase 1)
- FURIN (furin, paired basic amino acid cleaving enzyme)
- SAP30 (Sin3A associated protein 30)
- MAML1 (mastermind like transcriptional coactivator 1)
- NCOR2 (nuclear receptor corepressor 2)
- SPEN (spen family transcriptional repressor)
- JAG2 (jagged canonical Notch ligand 2)
- HDAC1 (histone deacetylase 1)
- DTX1 (deltex E3 ubiquitin ligase 1)
- EP300 (EP300 lysine acetyltransferase)
- RING1 (ring finger protein 1)
- TCF3 (transcription factor 3)
- DLL3 (delta like canonical Notch ligand 3)
- SNW1 (SNW domain containing 1)
- RBX1 (ring-box 1)
- STAT3 (signal transducer and activator of transcription 3)
- NOTCH4 (notch receptor 4)
- HES6 (hes family bHLH transcription factor 6)
- MAML3 (mastermind like transcriptional coactivator 3)
- FHL1 (four and a half LIM domains 1)
- HDAC2 (histone deacetylase 2)
- LEF1 (lymphoid enhancer binding factor 1)
- NUMB (NUMB endocytic adaptor protein)
- SKP2 (S-phase kinase associated protein 2)
